GO term: nonhomologous end joining complex
Species: Homo sapiens
Database: Gene Ontology annotations
Description: A protein complex that plays a role in DNA double-strand break repair via nonhomologous end joining. Such complexes typically contain a specialized DNA ligase (e.g. Lig4 in eukaryotes) and one or more proteins that bind to DNA ends.
Identifier: GO:0070419
Synonyms: NHEJ complex; non-homologous end joining complex
Parent terms: is a intracellular protein-containing complex; is a DNA repair complex
Child terms with annotated genes: DNA-dependent protein kinase-DNA ligase 4 complex (7); DNA ligase IV complex (3)
Aspect: cellular component
Evidence codes: IBA biological aspect of ancestor; IDA direct assay

Genes annotated directly (8):
- LIG4 (DNA ligase 4): part of, IDA PMID:20383123; IDA PMID:25941166
- XRCC6 (X-ray repair cross complementing 6): part of, IDA PMID:20383123; IDA PMID:25941166
- NHEJ1 (non-homologous end joining factor 1): part of, IDA PMID:20383123; IDA PMID:25941166
- PAXX (PAXX non-homologous end joining factor): part of, IDA PMID:25670504; IDA PMID:25941166; IBA
- PRKDC (protein kinase, DNA-activated, catalytic subunit): part of, IDA PMID:20383123; IDA PMID:25941166
- XRCC4 (X-ray repair cross complementing 4): part of, IDA PMID:20383123; IDA PMID:25941166
- DCLRE1C (DNA cross-link repair 1C): part of, IDA PMID:25941166; IBA
- XRCC5 (X-ray repair cross complementing 5): part of, IDA PMID:20383123; IDA PMID:25941166

Further genes annotated to more specific terms (1):
ATP23
